photoreceptor outer segment
Homo sapiens, Harmonizome dataset COMPARTMENTS Text-mining Protein Localization Evidence Scores

The outer segment of a vertebrate photoreceptor that contains discs of photoreceptive membranes. (Gene Ontology, GO_0001750)

Set type: cellular component
Association: protein-cellular component associations from automated text-mining of biomedical literature
Measurement: association by text-mining

Genes (170):
RHO, ABCA4, GUCY2D, MERTK, ROM1, RPE65, GUCA1B, PRPH2, PRCD, BEST1, RCVRN, RBP3, RLBP1, GUCY2C, GRK1, NPR1, NRL, CRX, RDH8, PDE6G, IMPG2, DHDDS, IFT57, PDE6H, RPGRIP1,
AIPL1, PDE6A, SDR9C7, CNGB1, MYO7A, CTSD, ATP8A2, RDH12, GAS6, RPGR, RGS9BP, MFGE8, LRAT, ELOVL4, PCDH15, CERKL, SAG, RP1L1, OPN1SW, SUSD4, PDE6B, IFT20, ASMT, TMEM237, NCALD,
SCARB1, IFT88, CNGB3, ATP6V0D1, FRMD6, OPN1LW, KIF17, SCARB2, ATP6V1F, CDHR1, CD36, RRH, RD3, ATP6V1E1, IFT52, AHI1, CNGA3, GUCA2A, CFH, POC1B, PDC, CDH23, PDE6C, CHM, GNB5,
RGS9, GUCA1A, USH1C, FAM161A, ADAM9, KIF3B, OXR1, LCA5, TTLL6, RP2, MREG, GLUL, SEMA4A, GNAT2, ATP6V1H, PPP1R12A, FGF13, NCAN, IFT80, RTN2, AANAT, FGFRL1, KIF3C, CRYBA1, VEGFA,
S100A1, ITGA8, MFRP, PRPF31, USH1G, VIPR2, IFT140, DYNC2LI1, PLEKHB1, FGFR4, CC2D2A, UNC119, RDH5, CYP26B1, GRB14, YWHAZ, GFAP, C3, RBP1, SLC16A8, PDE6D, NUB1, MAP1LC3A, RGS11, TUBGCP4,
MYO3A, TTC8, RGS6, FGFR2, FGF2, PARD3, ARR3, S100B, TADA3, IFT172, FTCD, PLA2G5, CLN3, FGFR1, MATN3, PPT1, ELANE, RAB8A, ALB, SLC27A4, NPHP4, FGFR3, RAB18, SPTBN2, ATP6V0C,
PRPF3, CLIC4, BDNF, SMARCA2, CERK, RAB11B, HMGCS2, PRPF8, FABP5, TEK, DAND5, ALS2, HNRNPM, SLC24A1, COA8, CRB1, PROS1, SLC30A3, CETN1, RGS7
